Disease: infantile hypercalcemia 2
Species: Mus musculus
Database: Alliance of Genome Resources disease annotations
Description: A hypercalcemia that has material basis in homozygous or compound heterozygous mutation in the SLC34A1 gene on chromosome 5q35.
Identifier: DOID:0061135
Synonyms: HCINF2; Hypercalcemia, Infantile, 2
Parent terms: is a autosomal recessive disease; is a inherited metabolic disorder; is a Infantile Hypercalcemia
Evidence codes: IEA electronic annotation

Associated genes (1):
- Slc34a1 (solute carrier family 34 (sodium phosphate), member 1): implicated via orthology, IEA based on SLC34A1 (Hsa)
